GO term: regulation of macrophage differentiation
Species: Gallus gallus
Database: Gene Ontology annotations
Description: Any process that modulates the frequency, rate or extent of macrophage differentiation.
Identifier: GO:0045649
Parent terms: is a regulation of myeloid leukocyte differentiation
Regulates: regulates macrophage differentiation
Child terms with annotated genes: regulation of microglia differentiation (1); negative regulation of macrophage differentiation (2); positive regulation of macrophage differentiation (7)
Aspect: biological process
Evidence codes: IEA electronic annotation

Genes annotated directly (1):
- QKI (QKI, KH domain containing RNA binding): involved in, IEA

Further genes annotated to more specific terms (8):
- TRIB1 (tribbles pseudokinase 1)
- ADIPOQ (adiponectin, C1Q and collagen domain containing)
- IL34 (interleukin 34)
- CSF1 (colony stimulating factor 1)
- TGFB1 (transforming growth factor beta 1)
- HSF1 (heat shock transcription factor 1)
- CASP8 (caspase 8)
- FADD (Fas associated via death domain)
